# NFYA (nuclear transcription factor Y subunit alpha) (part 2 of 4)

Organism: Homo sapiens
Source: TFLink, small- and large-scale evidence

Targets, continued:
GBA2 C19orf38 AP5Z1 GNAI1 ZNF462 DYRK3 DEPDC7 GJB2 MCCC1 LMO2 SEC63 KLHL29 HACL2 CRNKL1 EIF4E2 PELI1 PDXP SLC25A29 PCBP3 LRRCC1 TFIP11 DIXDC1 SHANK1 HHIP IVD
FHOD3 KCTD1 SEC24A SEC13 KCTD4 ZBTB40 SOHLH1 RPS27L GALNT3 SAMD9 COMMD7 ATR LIME1 TTC14 SPRYD4 ZBTB18 DNAAF10 POLN HTRA2 ZCCHC7 SPRN KCNG3 SSB KPNA6 SLC4A1
FBXO34 HNRNPH1 TPPP3 COQ8B RAB9A ACSF3 F8 ZNF473 PIR GHRL IQGAP3 KCTD5 RBAK SYBU EIF3M ADAMTS14 C19orf48P SGCA TTI2 SLC13A4 APOB PLSCR3 JRK BCL2L15 TRUB2
PITRM1 ZNF682 FUT7 ENAM SLC27A1 CYP1B1 CKS2 PIEZO2 PGBDF PFDN4 TMEM123 AMACR WBP2NL METTL13 C9orf72 RFC5 RNF123 JMJD1C MTERF3 FKBP4 POLR2H TMEM59 KCTD17 IL1R1 CCDC81
HTR4 BCAS3 RAPGEF6 IPO5 COASY SUFU KLHL23 RASL11B TGFBI CNEP1R1 EPS15L1 TATDN2 TMEM165 PPIA PDE12 TBR1 LAMTOR2 CORO7-PAM16 EGFR IGHJ4 KRTAP10-6 SPO11 SESTD1 RPS10-NUDT3 UNC5C
ACOT8 ZNF451 KPTN MKI67 ZIC1 WDR75 TMEM132E CAMKMT ATP5F1D INPPL1 ADD2 TYSND1 FGD4 ZBTB26 LYSET SLC22A5 ZNF236 HTR7 CCNL1 TMEM61 SPTBN1 SLC41A1 SLC38A2 SGSM2 PGP
SMG9 ABCF1 ZSWIM6 CD274 ANO5 CEP89 EDC4 FNDC11 CPLANE1 OTOP3 ZKSCAN8 SIGLEC7 CACNA1C IER5L GMPS ZCWPW2 TRIM52 NF1 NDNF P2RX6 LIPG USP10 MIF POLR3K TRMO
RUBCN FAM168B ANKRD33B DUSP12 AAAS PLBD2 FST ATP6V0A4 SIM2 DZIP1 NELFA LCN10 CENPI DYNLL1 EBPL GREB1 RETSAT ANO6 EPHX4 RNF114 CCDC146 PTPN9 ZUP1 RIOK2 NMU
ABCG5 MT-ND4 WDR38 KALRN TOP2B CDKN2A RUSC1 MAX MICB SYNE2 SLC25A6 C2CD2 ANXA6 NDUFA13 AATF CEACAM3 ZNF410 LITAF OTUD1 MS4A3 APOH RBM23 ECEL1 B4GALT4 CELA2B
ABAT PRKAR2B PPP1R3F DSTYK WASHC2C LRIG1 CDKL5 EEF1G FOXA2 SCN11A RPS21 ERAP2 KDM3A DHX8 ATRIP KDELR2 TUBB3 ERCC8 GLS GPM6A IGHD6-19 FHIP1A F5 STC2 S100A9
TBXAS1 PAIP1 SAA1 SH3RF3 LRRC59 PTOV1 FAM13B SRXN1 AIG1 MUC20 ARRB2 HGH1 C5orf34 ACTR1B CD34 NUBP2 BDH1 SPCS1 HILPDA FJX1 YPEL2 EBAG9 SLC15A3 GGA1 RUNDC1
EPRS1 SRC ACE PLOD1 CREB3L4 ARHGEF15 AMOTL1 ARHGAP8 ZNRF2 PHACTR2 METTL15 CLIC3 ZNF799 UROD CAPN7 CCDC91 RPS15 WNT1 STRIP1 DNAJC3 NMD3 MRRF HNF4A PRSS45P HEMGN
CHD1 PHF7 PIK3CA OXCT1 CFAP298-TCP10L CAPN13 EFNA3 CHTF18 PGM3 IL18RAP GNB4 INSRR DDX20 BRME1 GPC1 USP28 HPGD CDYL FLOT1 LMAN1L PPIL6 CCDC154 CEP44 MTMR9 TINCR
TGIF2-RAB5IF H4C7 GAN C1QTNF9 IKZF2 PC TMEM150C BOC TCFL5 ENPP4 ZNF33B ZHX1-C8orf76 MAP7D3 SLC43A1 ZCCHC2 NRBP2 IZUMO1 ZNF516 UTP25 TMPRSS4 ENOX2 INAFM2 RNF122 KIAA1191 SLC22A4
PABIR1 RWDD4 TGIF2 HSH2D SPTB KIF18B SLC67A1 CCDC122 CLXN ZNF536 RRS1 RNF2 TCERG1 GPR19 LNX1 HYKK EID2 SERTAD4 SMIM30 APOC4 CRISPLD1 MGST1 ZNF790 GOLIM4 MCM9
CTSF HDGFL3 MACO1 PREB GRID1 SESN3 MRPL2 FGFR4 CEBPG ANKRD28 C2orf15 SMIM10L1 KLK8 HYOU1 PTPRH UMAD1 MAOA PAX2 ASZ1 IRAK4 INSIG2 HYI LZTR1 CENPA RNF149
USH1C ZBTB42 SLFN12L GRM5 RBMX2 PEX16 PCDHB9 CHODL CDK19 EIF3G GPC4 GRIK4 SLC25A4 TPST1 JAML TTC39C ADAM10 MIXL1 PACC1 METTL23 GRM3 ANK2 INHA ASPHD1 ZNF780A
MEI1 ZNF160 PARD3 ELOVL1 SPHKAP ARAP2 EPHA5 APOBR RTN2 ERICH1 MIEF1 BCS1L WNT16 TMEM54 SEPTIN11 SLIT3 HSPBAP1 ANKRD36 CACNA1G ADAMTS7 VPS39 FAM120B UQCRQ TRMT1L MRPL30
ASPM LMNB2 RASAL2 BCL9 C8orf33 KRTAP29-1 LDHD CLDN5 RPS9 PFKL RYK METTL25 PPP2CB SGSM1 MRPS25 ACADSB PAK3 COMMD4 CNN2 CSMD1 WDR89 LTBP1 TASOR AKAP1 ZNF529
CCNG2 CFAP299 SCOC DPH3 PLEKHA4 CD19 PET100 FBXL20 ZNF484 UNC50 QRSL1 NAPRT TBCCD1 TRAPPC2B CNBP ITPKC NACC1 PIK3IP1 UBE2R2 CCDC71L PEX39 FGF19 DROSHA ELAPOR1 INO80B
EPN2 PRSS57 JKAMP H2BC18 VSIG2 TMEM80 KLHL20 CSPP1 CELF3 CEP85 KCNJ6 AP1AR MNX1 RNASEK-C17orf49 PAPSS2 SMARCD3 EPB41L2 MTG1 TGFBR3 CCDC171 PNMA3 TPTE DNAH14 CEP135 LSM1
STXBP2 SAYSD1 RMI2 NUAK2 OCSTAMP NR1I2 CHST3 AP1G2 SELENOV ALG1L2 KHNYN SHCBP1 PSMB9 GPR21 LRFN2 LRRC34 USP33 HPN DNASE1L2 POU6F1 NRP2 MIA HDC NOD1 SKAP1
IKZF3 TET3 CCDC69 NCOA7 ZDHHC19 TMX3 TPPP MET TRIP10 SYDE1 IL17B MED4 CAST FKTN FCRLB ZC3HAV1L TRAPPC10 UBA7 MPZL3 PTPMT1 ZKSCAN3 NRXN2 CNGA1 TRIM23 COL16A1
POLB USP4 IL36R CNOT1 NOVA2 TNFSF12 TTLL12 SUGP1 MDN1 NLRP6 HEATR3 KCNK1 SPG7 SV2A TRAV29DV5 TSSK2 RSPH3 KCNMB4 ARRDC1 FAM3B ADSL ATP11B ZNF445 LPIN1 SLCO5A1
ASPA NFU1 PHACTR1 TBX15 ARL2BP CLTA CATSPER2 KRTAP5-11 ZNF747 GREB1L ODC1 GAPVD1 ZNF774 ASF1A NEBL POLR1G TMEM205 STRN3 PIGT SLC36A4 OST4 PSENEN CHEK1 OR2V2 NLRX1
RBM20 UTP23 VPREB1 LMBR1 HPCAL4 GCC1 GALNT13 ZNF830 ADAM28 PTDSS1 IGKV1D-43 STOX1 TCF7 C18orf63 HTATSF1 PARG YIPF4 KIAA1328 SCMH1 PNPLA2 PHLDA3 MECP2 HHATL SCCPDH CENPQ
CHMP3 TANGO6 WSB2 APAF1 ATP8B3 COL25A1 TRIB2 COIL LHX1 HEATR4 ARPC2 RSPO4 PDCL AGBL1 ERMAP TMEM25 CFAP58 TET1 DLGAP4 TNFSF10 ACOT2 ENOSF1 CPA6 TTLL5 PTBP3
ASCC3 OAZ1 AHDC1 RNF39 LAMP1 ZNF683 XCR1 METRNL NCBP2 TIMM23B TOR1AIP2 PDHB CLHC1 CCT4 MBLAC2 FMR1 TUSC2 PKD1L3 TUBGCP5 ISG15 DYRK1B EPHA6 SLC46A3 HEXA TUBA3C
UBR7 SCN10A BCL2L13 ZNF324 GCA EIF4A2 ZNF197 RNF19A GLIPR1L2 CDIPT YEATS2 TKTL1 MFNG ZNF649 PIBF1 XPNPEP1 TIMP2 NCSTN RAD51D LPAR1 KY SKOR1 DOK5 ZC3H18 RPS2
OTUD6B MID2 FGFR2 PRPSAP2 SLC35G2 EPHB4 FZD4 FAM193B PHIP IGF2R CLN3 CRKL FUBP1 ZNF397 SRRD SLC25A20 SEC61A1 ESR2 NINJ2 DDIT3 SYT5 RGL4 ERMN CCDC86 ZBTB34
C3orf85 MED8 ZCCHC24 PLEKHH1 ASB18 RBM44 STK16 TEAD2 INPP5J ASCL2 POR C12orf56 GPD2 MEA1 FAM156A CIMAP1D KCNMB3 ZNF787 SCGB2A1 SERPINB8 RSPH10B2 ACAP2 RIC3 TTC19 NEIL3
MDK TAP1 CKAP2L LRP1B NR2F6 PRSS12 SYN2 MPHOSPH8 TMEM52 PARPBP RPS6KC1 NIT2 SFTPD DLGAP5 CDHR1 SURF4 SIRAL1 JARID2 OSBPL2 C2CD5 ZSCAN25 FAM3C ANKRD40 WDR5 YPEL3
UBTD2 SH3TC2 MORC1 JMY GPR26 TTLL4 ARHGDIA MON2 EEF1AKMT3 SANBR RFX3 ZIM2 KLHL3 KLF9 PSMD9 GABARAP TYW1 FAM221A ZNF781 SLC25A51 MUL1 CST8 TMEM63C TAF7 ATP4A
CFB ZNF300 C12orf60 MYL12A ZNF106 CUL2 BID ALKBH6 ALDH1A3 ME2 MMP23B SGSH HOMER1 SLCO2B1 DNAJC19 SUZ12 TLDC2 DGKA PDPR TEX28 MPV17L2 IFT74 C9orf78 DAZAP1 HECTD4
SMIM10 GOLT1B SNAPC4 CACNA2D3 IRAK1BP1 ATP7B KL TMEM14C MYO1A C8orf76 NBAS KLHL25 LSM2 HTD2 KIAA0232 SLC25A24 SSR2 ZIC3 JAKMIP1 PTGFR ZNF141 LETM2 GLDC DOCK8 PALM2AKAP2
ZBTB45 KCTD16 GARIN5A RAB3IL1 FGD3 TRABD RIN1 NLRP2 DTYMK ADAMTSL5 NSMCE4A S100A5 SORBS2 AHCYL2 AMOTL2 COL13A1 MACC1 SHISA6 COPG1 IGHG4 RPS12 ACBD6 PER2 TRAV4 MAPK7
EVL TCL1A ACVR1C NFE2L3 CXCL1 COQ8A SELENOW CFAP97D2 ZNF613 NFX1 MFSD6 OSBPL10 HNRNPLL SHC3 CALML4 MRPS5 OLFML2B FAM91A1 VRK1 COMMD1 ART4 FAM178B SLC29A3 FCSK BMPER
CAMTA2 EPC2 RSRC2 STK17B FGF12 VRK3 ABCB1 RERG KLF7 SMIM10L2A ITIH4 PRIM1 NRM EMX2 UQCRHL NOMO1 SRA1 ANKRD44 COL19A1 ARFIP1 RAD54L EIF4G3 PPEF2 EMILIN3 PSMA1
NBR1 C6orf141 AARD UQCR11 GGNBP2 MYOM1 FYN TCAF1 FAM184A SMARCD2 UBA6 AKAP7 THEM4 CGB2 TMEM273 PBK ITSN2 EREG NCAPG2 NEK6 DCLK3 GLIS1 TDP1 TBX3 CEBPZ
PPP1CC GUCY2D JDP2 ZNF485 HDAC8 MPST WDR13 UFSP2 BORCS7-ASMT SPAG7 RIMS3 RABGAP1 DDX19B GGT7 ADM5 LOC102724594 CHRD SPN SIKE1 HUWE1 SLC17A9 MAPK6 SERINC2 UTP14A STIMATE-MUSTN1
LHCGR HSPA1A PRPS1 FAM151B ARFRP1 UBP1 HPSE NDRG2 CSE1L MSL3 IP6K1 CLSTN2 GCGR STPG4 GEMIN8 OR12D2 CD44 UQCR10 BOLL TAMM41 ZBTB21 LGALS9 NAXE NONO MED9
ACSBG1 RNASE3 TMEM150A CDC42BPA FHIP1B JAKMIP2 COQ5 DLX1 COA4 USH1G CDS2 CDC25B DEPDC1B CPNE2 XRRA1 PI4K2B HROB CDK5R1 DZIP1L PPARGC1A ZFAT NME4 STAMBP PHF6 HMMR
CYP20A1 FUS POC1B SLC23A3 UPF3A VIM CILP ALKBH8 RASSF1 LIPC ZDHHC15 RRP36 SAMD4B MRPL34 ARHGAP28 DNASE2 DNAI3 ERAS GALNT9 HPX INPP5D IGLV3-9 IPO7 OXLD1 DCTD
SHFL MTUS1 CTSD FARSA LIPA CHD6 ZNF770 ATP6V1G1 MLLT3 APPL1 PRXL2B TBK1 DACT2 FYCO1 PDCD6IP TTC34 FPGT FBXL2 POM121L2 FBXW2 CEP78 SARS2 KLF3 CLEC20A PLPPR5
JUN BHMT2 TMEM238 CCNY MERTK TNFRSF10C PANK4 ADRA2A HOXB9 ECT2 ARHGAP30 IL12A MED19 ATP6V1G2 SNRNP48 NXPH1 PPP1R12C CETN2 ENTREP2 PTGER1 VWA5B2 RCSD1 DGKH NR4A3 TAF1
TMEM179 ZBTB3 FAM162B ACACB TNFRSF6B WFDC1 EMC3 MYCBP GORASP2 RNGTT SLC25A3 SDHAF3 ANAPC10 CCDC3 NDUFAF3 CEP170 LILRA2 SMYD5 PDE5A NRSN1 DMGDH COL23A1 NAP1L2 INCA1 BMERB1
OSER1 KLRD1 PURA KRT78 XKR8 CDC20B NTM CASC3 WDR3 HCN3 CTNNB1 TMEM187 KIF27 STRN4 PACS2 CPT2 DRG1 MSLNL CREB1 CPS1 RNF8 UPRT CCNA1 HELT IFT20
SRSF1 ESPNL ADGRF2P FAM9C PGGHG ATXN1 PBDC1 IFIT2 FAS PIK3CB CCDC97 ZNF707 MMP25 TRPA1 ORMDL3 NUCB2 USP43 IGKV1-5 IRX6 LRPAP1 MATR3 TSPAN3 ADRA1A ULBP3 BCL9L
TFF3 IL20RA MED10 TTC9C TOR3A PTCH1 MFAP1 TNFSF9 CD2BP2 MACROH2A2 SLC44A2 PNMA8A SYNJ2 ZFP37 RNF216 BBIP1 CENPH TUBA4A CHAD FBF1 ADAD1 NYAP1 MYH10 CIAO2A ZNF433
HDAC2 YIPF1 MICAL3 LMO3 SMIM17 UBE2K DNAJC27 ATP5MC3 PSMB11 TGOLN2 DDX28 C21orf91 PEX6 ZFP90 PSMD4 RRP8 PI4KA CNTRL HTRA3 NOSTRIN TDRD5 TICAM1 WWC3 WDFY3 RAB21
SH3PXD2B PMF1 GASK1B CTSZ ZFP91 PCDHGA6 SPPL3 CENPBD1P CCNJ NKX6-2 NECAB2 MEAF6 ZNF701 ZNF709 EXOSC8 AP3M1 SAPCD2 SNTA1 INKA2 DAPK3 PARL ABCG2 EGFLAM PRKAA2 B3GAT3
C1QTNF3 ATP5PF CIB2 SLC18B1 TRIAP1 TTC9B UQCC6 MOSPD1 LTBP3 HSPBP1 ZNF81 CNTN2 DYDC1 CFAP263 PTPN5 GTF2A2 SPDL1 NAT16 PTBP2 TMEM132D ENO1 TMEM132A COPE GOLGA1 RAC2
CDC42EP4 SEMA5A BRD4 HMG20A CHRNA7 CRBN BCAR1 CEP152 MANEA HEY1 CWC25 TTC9 ZBED8 ZNF177 MRS2 ANKRD23 DDN ARHGAP45 ERCC6L NFAM1 PPP1CA SEPTIN4 SPTSSB NPAT KATNAL1
BEGAIN ITGB3 CAMTA1 RTL8C ASNSD1 KCNK6 SPMIP4 MBTPS1 NFATC2IP AQP3 CCNB1 BAG3 C8orf88 TSNAX-DISC1 AGAP1 EIF4A1 PACSIN1 EPAS1 HSP90AB1 TEX38 TMEM26 SLC48A1 FAM131C CCN5 MFRP
VWDE IKBKE SCAMP5 STARD13 TP53AIP1 DNMT3B METTL18 QKI HOXB6 SPI1 GEMIN4 GPLD1 ZNF628 ARL4D CYP4F8 PRKCA ASPH PLEK NUMA1 H2AC20 STXBP1 ARHGEF16 TMEM184C EPHB1 WDR6
ZNF737 STARD7 ATPAF1 B3GALT6 NPRL2 BACH1 TRPV3 ZFYVE27 HSPA12B CYSTM1 THBD RGL2 EFR3B DRAM1 TMEM127 EDEM3 RPL3L RAB6B MTR ACOX1 EPM2A FBLN5 ATP13A3 CCDC88C CSTPP1
SRBD1 UPK3B ARHGEF25 CT45A1 SH3GLB2 FIZ1 AMD1 HARS1 FXYD3 PSMA8 SHANK2 PIDD1 UBE3A HOXA4 UBE2M FAM131B MAD2L1BP AP3B2 LCT PTPRD TELO2 TNFRSF12A SFRP2 TCF25 NSG1
GALNTL6 CCDC12 PSEN2 HINFP CLDN11 SIRPA EHBP1 SH3GL3 DIAPH3 PTPRE SLC35E3 DGCR8 GRP ATP6V1C1 ZBTB48 GCSAML GLI4 DPYSL3 FAU SOCS1 KCNV1 MTMR11 DNAJC16 OPHN1 SYT17
RAB30 SLC7A5 EIF2S3 PFKP BCAT1 PIGQ CFAP300 MIPOL1 RAB15 SFPQ CUL3 NDUFAF8 MOBP WIPF3 FAM234A IPMK TRAFD1 DNASE1L1 CCDC142 SIRAL2 CACNA1B ACAP3 CCL3L1 ANKRD27 THEM6
HEXD CHCHD3 KANK3 SIGLEC12 R3HDM1 CORIN CASZ1 SEC11C PIGO BTBD1 FIMP1 APOOL STING1 NEDD4 ZNF821 SMO PPIL1 RUNDC3A UBL4A EZR BMS1 WNT2B DTNA ZMAT2 TCTN2
CCT6B CPAMD8 TEKT3 ME1 XRCC4 LEFTY1 BLCAP FXYD5 SPATC1 MSGN1 UNC93A PTCD2 LONRF1 SLC67A2 LNP1 SNRNP40 LIN37 ZBTB17 TRPM1 KSR1 SLC26A6 BAP1 OBI1 COL22A1 CNNM2
BLNK WDPCP MAP3K1 COQ4 CREBZF CIART DOT1L SIRT6 THAP6 HIPK3 ZFAND2B NLRC3 PDE1B GPRC5A DZANK1 MRPL28 CNTF CA14 MYO18A KIAA1671 COLEC12 METTL9 GUK1 SEPHS2 MIA-RAB4B
CDC40 POFUT1 SEC24B H2BC4 IL12RB1 SP110 TXN2 ACAD9 HDGFL2 PSMA2 DYNLT4 PHLDB1 PLXDC1 ITK INKA1 SLC24A3 DCTN1 NSUN6 TC2N ANXA11 ENPP1 MAPKAP1 MAN1B1 BTG3 IRAK1
NAF1 TARBP2 COTL1 ALKAL2 DTX3L NEK5 HCST CLEC11A IGFALS CRYBG2 NTPCR FAM163A ATG9A MBD5 ENHO CCN1 TVP23A CGB1 TMLHE AMPD3 BCL6 PAFAH2 DES LRFN1 MYBPH
CTSB KCP BMP7 RTF2 GLIPR1L1 SDCBP DPYSL2 ZBTB25 SYS1-DBNDD2 TOE1 TLR10 CTC1 GCH1 U2AF1L4 KBTBD6 CTRL RPL22L1 KBTBD4 LMCD1 FAM53A EDDM13 AMMECR1L ATL1 NPEPL1 MKLN1
SDHAF1 CEP20 TMEM245 CEMIP2 TMBIM6 GDAP2 DNAJC2 MTG2 SHISA2 TPI1 CHRNA5 GNAI2 BCL2L11 MED17 LYPD6B H2BC5 STARD5 FMN1 TMOD4 ZNF660 CELF6 TTC23 ALG10B RNF167 OR2J3
IMMP2L USP31 ATOSB TAS2R7 AGTR1 CLIP2 RAD51AP2 BPI DMRT3 LYAR ATG13 ASB13 MRPL52 UBR5 SLC35B1 GNPNAT1 BRCA2 LCOR ZNF136 GRK7 POU4F2 PAQR5 DIP2B FAM13C RGS18
TEDC1 MAN2A2 C11orf91 CCDC25 POU2F1 SLC1A1 KLHL22 SLC45A1 MAGIX SSPOP FSCN2 EFR3A VSTM2B VEPH1 CDK7 RBAK-RBAKDN ICAM2 SAP25 FAM86C1P NKRF AKT1 SETD4 KIFC2 TRIM71 PLA2G7
ZNF674 NUDC AMH MANBA CDC5L ECSIT ATP11A PYY SLC6A11 NBPF11 MAPRE2 ENPP2 YWHAB SHROOM3 TMEM40 GADD45B USP16 XKR9 MSRB1 GLIS3 FCMR WDR87 MGAT4A IFI16 FANCM
BPTF DUSP22 STAT5A ZNF653 TRAP1 EGR2 IDH2 DNAJB11 RAB7A ADGRB3 LETM1 TMEM190 ALAS1 ALG2 PARP2 JAG1 FZD6 NSD2 ZNF608 OGFRL1 TSPYL4 NEDD4L STRADB APRT OXGR1
ARL4A UCP2 ACSL6 AIM2 AVPR1A CSF2 TRRAP GALT SHTN1 HECW2 TNIP2 SLIT1 SLC39A9 TNFRSF8 WSB1 WDR5B NRF1 MED26 SEC14L4 LRRC14B ZNF813 TEX14 TWF2 SPESP1 KDM1B
GLYAT PMPCA TNS4 PATL2 SPAG5 APLN GK5 RPGR CCNT2 MID1IP1 ASPNAT TWSG1 TRIM2 DMRTB1 GLUL DNTTIP1 AS3MT MATK TCF15 DMRT2 ADCY9 BMPR1A NCOR2 VWA1 NIPAL2
COL9A2 PRKACA ARID5B DHDH HGS CENPV TXNL4B B4GALT6 TROAP TTC27 EFCAB11 TBC1D31 ZNF772 ADM NOTCH2 SAMD9L SIX3 DLG5 SLC30A3 DNAJC22 IPCEF1 TRIP12 EXOC8 PDLIM7 WHAMM
MASP2 TLK2 DPP10 ATG16L1 FIGN DYNC2I2 SUSD4 UPB1 FGF2 SMIM24 TENT2 PLA2G4F DEFB124 GNB3 CNOT8 AQP11 PPM1B KCNC1 NPEPPS FTSJ1 PERP SLX9 PFN3 RIPOR1 NUCKS1
NLRP4 GUCD1 ZNF213 TXNDC17 OSM SEMA6B AZIN2 EIF2AK4 CTSK AIRE METTL1 STARD4 IFT81 GMEB1 PCM1 CCS ESRRG RBM8A MAST1 TP53BP2 ROR2 FHIP2B DAG1 RRAS2 EIF3L
FNDC8 MAP3K3 RNASEH2A MRPL43 RASGEF1A ZNF503 CENPW LSM14A LIAT1 CCDC144A CWC15 ANKRD35 WBP4 ACTR6 GSDME CHPF CPSF6 UBQLN1 SEL1L KDM7A STT3A CRIP1 CEP164 ARHGAP20 POLR2F
TXNDC12 FAM193A PTH2R PIP4K2A FAM234B EFCAB13 FZD7 MC5R RNF187 DEGS1 PIH1D1 FAM219B SIGLEC11 CCDC22 LRWD1 DCP1B SALL1 CA7 COMP LRATD2 RIGI RAB39A NFKBIL1 MYL4 TTC8
ZSCAN26 NAP1L5 KAT6B ATP2B2 SFRP4 AKAP8 TRAK1 TPH2 GNAO1 ATP10A CDH6 MRPS11 ZNF511 BHLHE23 SOWAHA ATP6V0E2 CH25H NUCLEOLIN MEPCE FAM89A SHISA8 CHRNB1 MEIOC MAF1 COA5
PPHLN1 LGALS3BP SPATA33 RCL1 AP2S1 SEPTIN1 GCNA NCALD NOTCH2NLA TGFBR3L ELF3 NFE2L2 NT5C1A CPVL MTRF1 MUTYH MED13L MRPS30 PRR29 PPP1R7 SMG6 ZC3H14 UBAP2 ZNF35 TPD52L2
ZNF565 TAF7L PACS1 H2AC12 SLC6A8 PDK2 EYA3 SYPL1 HNRNPU USP15 NUDT13 IL23A SEMA3B HAVCR2 GNA12 PLEKHF2 CITED1 FBXO46 CDK5RAP2 UNC13A SOCS4 LRRC49 IQUB KDSR C2orf76
PPP2R5B ERLIN1 CCZ1B SRCIN1 DSEL LANCL2 DESI1 HSPA13 AASS CCNB3 GATA5 SEC23B PCDHGB6 MAGEA12 ZNF880 GCFC2 SIAH2 PPRC1 CCNP ACTR1A IKZF1 EFHD1 RALB STX7 UNC5D
ROBO3 WDR91 GP1BB BBC3 LCMT1 SECTM1 RPS29 KRTAP2-4 SLC2A1 BHLHE41 DAGLB KIF21A ETFB ZNF419 CRYZL1 CMC2 NDST3 RP2 SRSF8 MGRN1 HAUS7 ATAD5 PANX1 MARF1 DENND6A
TNXB PCDHB6 SLC20A2 ZRANB2 PSRC1 RIMOC1 MPIG6B TIFAB NDUFA10 BTBD6 NBPF3 SFXN2 ST6GAL2 GPRIN1 SLC25A21 FBXO2 MAPK4 C19orf12 SLC2A6 GIPR NUMBL DHRS9 PCNA EAF2 RPAP3
CNTFR PWP1 SWI5 ARRDC2 PRDX6 TMED1 ITGA5 RPRM GNG2 KLHL11 SLC9A4 PLEKHH3 FAM133B RRP15 SLC25A52 KRT81 KLHDC8A ZNF627 DNAH2 FYRD1 FOXK2 CCL3 TTI1 POU5F1 TMEM208
FES SRSF7 CAP2 TMEM200C DLEC1 PELP1 TAF3 RAPGEFL1 C1orf21 RECK DIPK1B ANKRD7 RPP38 SUN3 SETD5 PNISR TCP10L PHF20L1 SLC35G1 NCOR1 CLEC4C SLF1 KIAA1958 ELOA2 TMEM266
TSPYL5 DDX54 ADORA2A PLEKHH2 PCDH19 SENP8 TRAJ10 MYG1 OSBPL9 IAH1 ARL8A TM4SF1 STKLD1 AIFM3 MYBPHL SLC10A3 CBFA2T2 TAX1BP3 TUBGCP6 UCN3 DCAF8 SLC47A1 HMX3 NECTIN3 SPATA6L
DYNC1LI1 BAG2 RAP1B ACBD4 NUP214 COPS4 SPEN S100A13 YTHDF1 ZNF251 HDAC4 THAP3 GINS3 DCLRE1A PRR11 METTL5 ODF2L PTGES2 TMEM204 PRSS51 MAGT1 PNMA8B DALRD3 CDH15 TTC1
TLK1 IDH3G PATL1 SPACA1 PTCD3 OXSM GREP1 HIGD1B YIF1A ZNF367 CNPY4 SNTB1 VCAN CBX4 PTPRT CCL4 GPIHBP1 ST6GALNAC1 DTX4 RPL5 SELL CTNNBL1 RAB11B UBE3C PVALB
IDUA FAM171B CYB561A3 NPBWR2 RAP2B TAAR6 LMF1 WLS DLAT COL1A1 TMEM248 SECISBP2 DDX17 CHP2 KCTD6 TSEN54 ZNF384 ETS1 SPPL2B TRAM1L1 DNAL1 ZNF662 TLCD3B PRSS36 TGM5
ST3GAL6 GIMAP5 KIF15 DOCK5 ACADVL GLIPR2 NCOA1 MRPL48 MED24 CALCA TECPR1 BRF1 ALOX5AP LY6K TTLL7 DPY19L4 VGLL2 DIO1 DNAAF19 KRTCAP3 CAPRIN2 FGL1 TAGAP E2F5 DND1
POLR1B CACNB3 ZNF32 NFYA KANK1 SCML2 NDUFS1 SET CCNT1 ZNF283 AFTPH LCP2 RTCB FAF1 FOXO4 TARS3 ZBTB11 ZNF132 DRC11L TNNI3 PPP4R3A BLOC1S4 ORC6 EHMT2 SLC38A4
BCKDK UBL3 DEMA1 MCAT TMEM126A SCN3A MCUB CHAT TBCEL NHLRC1 PFKFB4 HDLBP ZFP69B SNCB NR0B1 CTBP1 STEAP1 SSH3 SUSD5 ABITRAM ACVRL1 POLE4 DRAXIN CISD3 CIMIP6
DRC7 SH3PXD2A DHDDS ANKRD52 NHEJ1 ITPKA LRRC8C EFCAB14 TM4SF19 CXXC1 ERH TBC1D22B ARK2N NDUFV3 SPPL2A TEKT2 GSS ABCG8 RFWD3 POLG2 SOX11 PIGM CCL27 RASGEF1B CCN2
DUSP28 TFB1M WIPI1 DHCR24 MPG TRMT61A POFUT3 TMEM182 PTK2B CHST6 NGDN NBPF12 ZNF652 NBPF9 TULP2 ANKLE2 IGLV3-19 GMPPA ITGB1 C3AR1 ZNF526 MPPE1 VKORC1L1 CDADC1 TMEM72
C22orf46P SLC41A3 SNIP1 HIF1A HLA-A ALS2CL TMBIM1 BCAS2 FKBP10 ATG16L2 SLC6A18 PIP5K1A CGRRF1 PMM2 ST3GAL5 HOXA6 C2 ZNF562 FAT4 THAP9 NMB ESCO2 RNASE11 TMEM130 TBC1D9
AKAP19 ZNF142 CASKIN1 RRAGC TEX9 GDNF CRY2 ACAD8 DZIP3 UBE2F BIRC7 ELL XIAP SUCLG1 RBP7 MATN4 CSNK1G1 MED12L CNOT10 IPO13 ATP5MC2 LY6G5C GSTCD PIGL BMP8A
ZNF200 CAPZB AP3S1 LEMD2 DUSP4 ZNF254 NKTR INPP5F SIX1 KLRK1 CASQ1 ZBTB32 CR1L NUDT6 TNFSF4 BEST1 SLTM HAND1 CALHM2 MAPK10 PXDC1 GRIP1 GSTO1 PSG11 SLC46A2
FOSL2 ZDHHC9 ZNF680 FAN1 ZNF578 YLPM1 SYNGR1 FAP TM9SF2 GGA2 TRAPPC2 PRICKLE3 MT1H SEMA3D ADNP GPATCH2L YBEY SPOUT1 GMFG DEK ARL14 TEX30 SOCS7 TMX2 COX20
ZFYVE21 YWHAG MLXIP TREX1 STIL TNFAIP3 CYP11A1 CARM1 SIGLECL1 RPA2 EFNB3 IFNAR2 PXDNL VIPAS39 MECR IRAK2 IMPDH2 AFAP1 TRAPPC5 EIF2D ALG5 RNF125 LPCAT4 LRIG3 CRADD
TREM2 GPR148 UNC93B1 CHD5 NFKBIZ DAND5 GLT8D2 IL13RA1 TRABD2A TAF4B SYTL2 SH2D6 IL4R SAMD4A TLN2 TNFRSF25 SCAND1 MST1 TSG101 OGFOD1 MKS1 SRRM1 SLC43A2 KLF13 RBM4B
RBMXL2 MAP3K2 ASB7 CPN2 KANSL3 CDCP2 APOBEC3D BOLA3 DOCK6 FBXL6 RPLP0 SMARCA2 NCR3LG1 ZNF266 BAG4 BTBD8 WDR19 SH3BP5 C6orf62 CDA SNW1 FASTKD4 NOM1 PER1 RANGAP1
NMT1 ISG20 CNST SATB2 RBM26 KCNG2 ACRBP PDGFRA RMND5B KNL1 HJV PLPP3 TOX PILRA PDP1 MTCL1 RBM47 ZFY SACK1A CD47 SMARCA5 DMWD TIA1 GNAQ PRMT7
ERBB4 KCNE2 SLC30A1 PEDS1 HSPA12A UTS2R VRK2 RELT METAP1 IQCK SYNCRIP HCFC2 AMPD2 VTI1A TMEM121B SOX30 BBS4 BAALC TMEM178B NKAPD1 TAFAZZIN HS3ST1 IDS RBM19 PGAM5
RAB5C XPR1 LGALS9C NIPAL4 SPRYD7 BLOC1S5 GSTO2 CRHR1 H1-2 PEX19 COPA GOLPH3L PPP1R16B TMEM106B SIGLEC10 NUP188 AGAP3 CDH2 SYNE1 RPIA SPSB3 NME3 C2CD3 NPIPB2 ZNF778
CDH7 ZNF90 CCNB1IP1 S100A11 GRINA NBDY LZIC LGI4 HSPA2 SPINK2 DDX11 GTF3C6 UMPS VWA3B USO1 BTBD10 LTK YAF2 C19orf44 ZNF12 SMIM35 KRTAP5-5 SELENOS SERPINA1 NOL4L
CNBD1 ANGPTL8 IMP3 KBTBD3 SYNPO2 HLA-DMA THRSP NDUFAF1 CFAP97D1 BCL3 AFDN TYW5 TP53I3 CLPTM1L OR10S1 MDH1B DUSP19 GAR1 GGA3 SCRN2 TDRP TLCD4 SEC24C ILF2 ZMYM6
GATC COX17 KIAA0753 ZNF670-ZNF695 ZSWIM8 LNPEP ZFP36 ZNF438 LEMD3 SLC16A8 C1QTNF9B MRPL46 LHX4 RAB4B CANX BLTP1 ZNF146 CD3D ESPL1 MARCHF8 ZNF512 FBXL12 CLCN4 PGGT1B RAB11FIP3
LEFTY2 UTS2B SPATC1L TLX2 USP44 YWHAQ PRKRA CACNA2D4 OTOF IGF2BP2 FHDC1 CDC20 ZBTB7B QTRT2 PCDHA11 VAMP1 FRAT2 COP1 STIP1 OR2F2 ZNF616 VAV1 RGCC SCT ADAT2
PHOSPHO1 KLHL35 PMEPA1 NDST4 RPL26L1 SUMF2 OSR1 ABHD16A PCMT1 CDC42BPB RD3 TBP TERF2IP PPP1R42 ZRANB3 TBX18 LRRC58 LARGE1 WAS TGDS SMTN CCDC85A PRADC1 TOR1A NLRP12
BAIAP2L2 S1PR3 TRGV3 SLC7A7 PPP1R3D MORC4 ISCA2 TOP2A EXOSC10 PGCKA1 HEBP1 SACK1D CNTN5 CPEB4 C3orf62 RARG CASKIN2 ZNF441 ABHD5 ATP5MC1 VASH2 ERF DAXX DEPDC1 MTMR12
C1QL4 SDCCAG8 FGD1 TTC32 U2AF1 ETV6 ST6GAL1 FAM78A PPP4R2 ZNF664 MIMS2 ZNF875 ABTB3 PIEZO1 S1PR2 ADAMTSL2 EXOSC9 ACYP2 BIVM-ERCC5 RGMA ZNF547 RTN4 CAMK2A USP38 WDHD1
GRAP2 MMAB LMTK1 LRP8 SSX7 PLAT GPN1 MARCHF1 ZNF829 MRAS FMNL2 DDOST ADCY4 OCRL NOXA1 ZNF605 GYG1 RAB3A RFC3 F3 RUFY4 IQSEC3 TNPO2 RPS10 VPS13D
SPMIP6 ELAVL4 ENO2 ZMYM3 UBE2L5 DNAJC18 IL34 AK6 P2RY6 SRF KIF18A FGF8 SOX1 LDLRAD3 TPGS2 SCP2 KCNJ5-AS1 FBXO7 CHRAC1 CHRDL2 TCF20 SAMD11 SDF2L1 UTP6 IFT172
CYTIP ZDHHC17 SLA RAD21 CHKB SNX30 GUCA2B GPBAR1 APLP2 ZNF555 LMLN C4orf33 FBXO3 VPS4B LIMK1 CD28 SAP30BP TM6SF1 GDF6 CYP4F11 MBD3 METTL24 TUT1 SSH1 PPP6R1
SEPTIN2 OSGIN1 SF3B3 TUT4 DCTPP1 GPR137 UBE2U POLL CREB3L2 RPS27A LRG1 ATXN7L3B RHOH SNTG2 SPEF1 MED18 AP3B1 VAMP5 ABHD3 TRAPPC3 CHCHD2 BACE1 ZBTB9 SPOCK3 SNCA
KCNF1 MARK1 SYT13 DKK1 RBM12B TFAP2C ATP13A4 RABAC1 SLC46A1 GPNMB PPP4R4 PTX3 CIITA VPS35 NCOA2 CLDN19 MLX MED12 ZNF321P PDE6C DNTTIP2 SBDS TSC22D4 THUMPD1 WAPL
ZACN FBXO11 ANKHD1-EIF4EBP3 THAP2 PPP1R11 HMGCL USP2 KBTBD11 OSBPL7 SIM1 CCNDBP1 AGL LYPLA1 CCDC59 ZNF202 ZBTB14 COX7A2 DPH1 VTI1B DUS2 CDC16 IFIT5 EVX1 NFASC KLHDC9
ATP8B2 MAP4K3 ULBP2 DYNLL2 FBXO43 PHF12 NOAZFP BNIP3 TANK FCF1 PRSS53 CORO2A H2AC14 LOC101059915 CYP26A1 NDUFA11 S100A6 HES1 C18orf21 CYP4F2 MASTL SLC23A2 NT5C1B LRRC28 NEDD9
RTL8B PPOX TM7SF2 VPS50 LYSMD1 EWSR1 CRIP2 CD300LB NDUFC1 NRDE2 PRR5 SLC25A28 PPM1E RRP1 L2HGDH PNRC2 THG1L P2RY10 ATP6AP2 PCDH8 BCL2 SLC16A13 EXOC7 NT5C2 SRR
LYZL4 KAT14 BMP3 ANO2 CISD1 PRKCZ WWC2 GOSR1 RSPH6A EMD OTP PCGF6 ADAMTS5 CYB5R4 EEF1AKMT2 RGS16 HSF2BP SRP68 C8orf82 PIK3R4 DSCR8 MLPH SFTPB CARMIL3 USP48
ZFHX2 KCNS2 PDXK AP5S1 FKBP6 BTBD9 SPR NEUROG3 TRA2A ZNF706 GPRASP1 SLF2 CPPED1 PICALM MCRIP2 ABCA4 TRBJ2-5 POLH FGF5 STARD6 WBP1 MYL11 NAA40 SH3RF1 STAM
SMURF1 PPIL4 IQCB1 SAMD14 APLF CBX3 UBE2E3 ASTN2 CHMP4A ATP2A1 PKMYT1 TMEM200A MSLN DOCK4 GRIFIN GPR4 CDR2 RBM28 MYBPC2 TRIM11 DYNLT1 IRS2 TNIP1 AP1S1 CNTN4
ELF2 KLRG1 ITGAE PPCS NBPF19 TECR UQCC4 CBX7 SFXN5 TRIM41 TBX5 EEF2K MCM5 JOSD2 CDK5RAP3 TDRD6 TRUB1 TLCD4-RWDD3 PAAF1 VPS53 AP5M1 JAGN1 LRRC46 ZCCHC4 ST6GALNAC2
L3MBTL1 SMU1 GRAMD1B NDUFAF7 RUNX3 WDR25 PDPK1 MTRNR2L1 HEATR6 MGLL HJURP BANK1 GRHL2 GVQW1 CRYGD ZNF699 COL7A1 SLIRP BDKRB2 RIBC2 IFT57 IFI35 SLC35F6 MATCAP2 MED23
LRP3 CCDC13 CAAP1 ADAM23 G0S2 SYNJ1 KCNH1 BZW2 DARS1 DACT1 MSMO1 KATNA1 ATG2A GLUD1 RNF166 LIX1L PARP9 EVA1A HAMP PLIN1 ARB2A TRPV6 ANKRD53 CNKSR3 FAM229B
GPR176 RSPH14 LDLR TMEM69 SELENOT RPL37A AUP1 IQGAP2 ZNF239 KIF21B EEIG1 MYNN TBC1D14 COMMD3 MRPL39 EIF4H CCPG1 TBX6 PKLR FANCL TREML2 BTBD19 ABCG4 GOLGA3 CCDC66
LSAMP CSF2RB ASXL2 RAB33B ADRA2B DAB1 VCF2 AHR RNF113A BCKDHA MOB4 SCIMP IL3RA ZNF480 ART5 MAJIN OBSCN TCTA ZMYM1 TEDC2 RABGGTA FBRSL1 RAB11FIP5 RFC1 SLC25A48
PRPF40B ZNF225 KRT10 SLC16A7 SSC5D DCAF13 FZD2 GYPC TES FKBP9 IL17RA ZNF74 SIRPD CWF19L1 NKX6-1 ZNF771 SLC41A2 ENTPD2 SLC5A3 REPS2 PAK1IP1 CSTF2 CINP NIN TMEM33
GHITM SERPINF1 SESN2 GSX2 CALR LCN6 DENR SLC35D4 CDC23 NELL1 NRP1 AQP5 ZFP57 PDE11A COLGALT2 CERCAM UBE4A N4BP1 MTMR7 LMOD1 LLPH AMBRA1 PLPP4 RHOT1 XTBD1
TSPYL2 TEX35 SLC19A1 CD33 ADAMTS6 ROPN1L RNF208 ZNF541 ATM TRMT9B PGM2L1 NEURL3 KCNIP3 UFC1 RBM39 NUP42 RHOQ ZNF512B STIM2 ERLN LYZ ILRUN SIRT5 AKAP13 BCL2L1
DNAJA4 RIPPLY3 CAMSAP3 PRKCG NOP9 ATF7 LEPROTL1 OGDHL BET1L MT1G SPINT2 ERCC1 ZNF385A TMED8 REV1 RNF223 SH2D5 FURIN UBR2 FAM221B STXBP3 GPRASP2 ADAMDEC1 LHX2 TZMP1
FAM50A GTPBP10 TIGD6 FOXF1 PSKH1 HDAC10 GRIN2C CEACAM4 TMEM132B SMAD2 CLDND1 SLC26A10P TSGA10 RPS6KL1 SRPK1 COPB2 B3GAT2 ABHD18 CBS PRKCD MYCBPAP PPP3R1 LINC03040 SCAND3 CACTIN
SKAP2 TSSC4 BIRC5 GNPTAB PTPN1 VPS16 C3orf52 ID1 ZNF700 UPP1 LPO B3GALNT1 SSX3 ANKRD30B NRBP1 RTL6 MEAK7 SH3BGRL2 RNF182 DDX24 MRPL37 MRPL16 PLB1 LYNX1 MYOCD
AGAP2 ACSS2 PTPRJ PTCD1 CDC14A LOC400499 SGTA BTBD2 KRTCAP2 NEDD8-MDP1 STX5 PJA1 VDAC1 CNOT7 AZI2 CD244 MADCAM1 ENPP5 IL11 OPA3 XRCC6 TENT4B RNF111 TSPAN31 SACK1G
B4GALNT4 STARD9 ZNF671 ZNF337 INPP4A STK17A ATG4B PRDX5 PAM UBE2E1 C11orf71 FXYD6 APBB1 AHCY BCAT2 MARK2 TRIM69 LDLRAP1 DCTN5 CPD CALCR H2AC4 KAZALD1 SMARCC1 DNAH3
TPK1 RPAP2 EOLA2 ELAVL3 FOXH1 TMEM63A LSM5 GTF2B FOXL1 MIER1 DLX6 LTA RAB42 CRLS1 UNC5B MIS18BP1 LURAP1 ACTL6B ACBD3 COPG2 PPP1R18 C1QTNF4 CDK11A CARNMT1 CLDND2
ZC3H6 CLEC4D SNRPB2 ARPC5 BLVRB CEP350 CAPN3 ZNF383 SLC1A2 ABHD17A BATF2 CDKL2 MYO3A TRMT1 RWDD3 USP21 SCUBE1 CKAP2 PDE1C ADGRG5 BEAN1 POLR3G CASTOR1 DHX9 UBL5
RAB3B FCHSD1 ELMOD3 COL6A1 ANP32E KIF3A F10 MIEN1 MAST4 FRMD5 XPO7 KDM2A CD226 GBX2 TLN1 CDC25C ABHD16B TTC16 NPDC1 BIN2 IWS1 SHC1 SUSD1 CARS2 PRKCH
RARRES2 SPC24 TSPAN4 DENND2A CLPX RALBP1 CARD11 SNX21 PCK1 LYSMD2 ZFYVE16 SLC22A23 ARHGAP40 DDA1 CARD9 ARSK ASB8 ZNF426 SFT2D3 ATF3 PGAP6 NALF1 BMP4 IFT54 NKX1-2
AGPAT2 DBF4 FAM185A ITGA2 CYTH2 FAM222B TBC1D20 TAS2R14 CCNF GRIN2B CALCB USP40 CMC4 ZNF69 ARHGAP12 SLC51A BST2 ZC3H15 FLNC SNN OSBPL3 PLS3 MISO1 IFI6 STK33
FRG1 ECI1 RPL6 ABHD4 TIMP3 EIF4ENIF1 PLSCR2 ARSG TRIM45 HIGD2B ZNF791 COG2 LMNB1 LRRC32 CLEC1B C17orf75 PMFBP1 ATE1 RARS1 CCDC30 ETNPPL FARS2 SORCS3 JUNB IQCC
TBC1D13 PRRC2B OGFOD3 RAP1A DCAF1 WDR88 SLC39A10 TNKS PA2G4 PRP4K AGBL2 ZNF804B CDH18 CBX5 CYP1A1 SLC12A7 BHMT UQCC3 RABIF SLC52A2 NEK4 EEF1A1 TESK1 MT1B ALCAM
BABAM2 CMSS1 ASB4 GABRB3 PYGB SSBP3 ZNF414 FZR1 PHF20 CUX1 LRTOMT ZNF250 IRF6 CIMIP2C MYOM3 C5orf63 PPARG MSH5 ZNF594 NKAIN1 WDR18 CTNNAL1 KCTD2 GRID2IP UBC
CCDC39 ZIC5 NTRK2 RPL19 CIROZ PRRG4 CARD19 SUN2 NUP107 ECE1 ANLN RHAG LAMA2 ANKRD13C SLFNL1 MCTP2 TAF13 ZNF621 ACAT1 DNAI2 KLHL6 SLC17A5 NCAN C1orf174 RABEPK
UBE2N MIS12 ZNF432 CDR2L UCHL1 CLMB ADGRG4 MIP TMEM120B PCNX2 LIN9 TIAL1 FGFR1OP2 PRSS41 HAL SUPT6H TMBIM4 PSMD10 MAML1 RFC4 SLC7A6OS TOP3B SETDB1 RNF170 SST
ZDHHC21 GCNT2 CNIH3 FAM222A COL26A1 MDGA1 CYP26B1 KDM5D ACSM1 CASP5 LYVE1 RSRC1 PDCD7 PSMB2 UBA3 TOP1 EVI2B PITPNM2 NKX2-1 POLQ DHX58 LGI3 NGLY1 ZFP69 SLC25A34
SCIN CCT7 NUP160 CNIH1 LTF ARIH2 SAE1 NPR1 BAG1 TRAPPC11 FAM181A RNASEH1 TRIM59 NUBP1 SMG7 TMEM223 KTI12 AAMP RO60 SMARCA1 ZSCAN9 FBXL9P ATXN2L NAP1L4 RPF2
FOXA3 AK9 NIBAN3 MZB1 ARMC8 HSPA4L STX12 TENT5D PPP3CA CYP3A5 EIF3F CYP2F1 BICD2 CNTN1 IL18 STK11IP TIGD3 FBXO48 DNASE1 TVP23B FLNA FGF3 INTS13 DOCK1 USP3
CDK5RAP1 RPA1 HNRNPUL1 ZSWIM1 AIFM2 TMEM131L PAK2 ZFPL1 ZNF497 C1orf122 KBTBD12 KCNQ4 ESRP2 COX7B PCP4L1 PLA2G6 SOD2 SH2D3C RESF1 EBI3 MAN1C1 ETNK1 CFAP410 BOD1L1 LARP7
TMEM143 HABP4 IL23R PLXNA2 ONECUT3 TERT FKBP2 TEX12 IGLV3-12 AHSA1 ZNF30 ALOX5 DOK4 ZNF714 HDGFL1 SNAPC5 ZNF385C GALM SKOR2 PRDM5 ASRGL1 YJU2 ARRDC3 DEUP1 HMBS
UPF3B SRPK2 ZNF581 MRPS10 NEK7 CALB2 PDHA1 GRK1 ACTR8 CACNG2 RAB4A MAU2 CNN3 MCL1 SS18 SLC39A12 ZP1 ICAM3 FBXO32 EXOSC3 SRRM2 NPW MOSPD3 TMEM260 STAMBPL1
CSRNP1 GALNT18 GPD1L FAM177A1 NDUFAF6 ZC3H11D ESF1 ZP3 WDR12 RSPRY1 WTIP CHID1 ZDHHC22 NLRP3 DEDD2 TSPAN16 CENPT MAPK3 NUDT15 RNF150 ATP5MK CHST14 TMEM254 TAF11 LRRN3
PRPF39 CLDN18 MTHFS PHAX ITGA11 B3GNT4 MON1B GFUS AEN HYAL2 RPL18 FHL2 ERICH5 KRT36 GATD1 PEX5 CLSPN GATA6 CEP170B ATG5 FAM111B PAX5 RBMS2 DNAJC28 PGD
SLC1A7 MCMDC2 HPCA AOX1 CTHRC1 ZNF746 PRKAR1A CCDC28A TBC1D21 ERO1B USP35 ANGEL2 PATZ1 ZNF7 DLL4 PARP11 BTN3A3 MAT2A ZBTB6 CNGB1 BMI1 AJM1 AP2A2 DYNLRB2 CFAP90
